Rho family GTPases (RHO)
Homo sapiens, HGNC gene groups

The Rho family of GTPases is a family of small (~21 kDa) signaling G proteins, and is a subfamily of the Ras superfamily. The members of the Rho GTPase family have been shown to regulate many aspects of intracellular actin dynamics, and are found in all eukaryotic organisms including yeasts and some plants. Three members of the family have been studied a great deal: Cdc42, Rac1, and RhoA. All G proteins are 'molecular switches', and Rho proteins play a role in organelle development, cytoskeletal dynamics, cell movement, and other common cellular functions.

Identifier: HGNC group 390
Parent terms: subgroup of Ras small GTPase superfamily

Members (20):
CDC42, RAC1, RAC2, RAC3, RHOA, RHOB, RHOBTB1, RHOBTB2, RHOC, RHOD, RHOF, RHOG, RHOH, RHOJ, RHOQ, RHOU, RHOV, RND1, RND2, RND3
